Organism: Homo sapiens
Source: ChEA3 tissue library, endocrine glands
Content: genes co-expressed with the factor in samples of this tissue

Co-expressed genes (300):
ERFE, PDLIM4, PRR15, LAD1, LGALS3, RXRG, GLT1D1, TMT1B, S100A5, RASD2, UBE2QL1, NPC2, MXRA8, INHBB, SERPINA1, CHST2, SEMA3F, HEY2, PLEKHA4, LPAR5, FOXP4, NAB2, RPS4X, S100A1, CHI3L2,
COL8A2, S100A6, NRGN, ASPNAT, GRB7, IGFBP6, FAM171A2, RSPO4, RP11-216L13.16, HPN, TRDC, CYP2S1, GABRD, REN, DHRS3, GJB3, VASN, COXFA4L2, TRDJ2, TGFA, S100A13, CRYGN, FOXQ1, NMB, FYN,
C1orf116, CLU, PSMC1P5, AGR2, TMPRSS6, PPDPF, OR51E1, CITED1, RNF224, TNFRSF8, PALM, IGSF8, TACSTD2, ADAM15, CRIP2, GGCT, CFI, CTSH, TIMP1, DAPL1, TSC22D1, TCERG1L, PTK7, CDH3, PDE9A,
SYNDIG1L, SLC22A31, HPCAL4, COX4I2, HCN4, CAMK2N1, RAB25, KCNN4, BHLHE41, TMEM278, CYSLTR2, RTL4, TPPP3, TMEM43, CYBA, ORMDL3, COMP, CTXN1, TMC4, LOC401913, RPL12, EFHD1, SCGB3A1, KLK7, EVPL,
UBTFL6, NFKBIL1, CD207, C1QL1, KLK5, TMEM98, ANKRD65, AP1M2, SLC27A6, IFNWP19, ENTPD2, UNC5B, PROS1, ECRG4, RAB34, RARG, BCL7C, MSN, P3H3, KLK11, DUSP6, CLDN16, PRKCSH, RP11-302F12.1, AC012314.1,
AC012314.2, AC012314.3, AC012314.4, AC012314.5, AC012314.6, INO80B-WBP1, VWA1, HIGD1B, CLPTM1L, MFGE8, DTX4, GNB2, OBP2B, LGALS7B, TNFSF13, SCX, CDC42EP5, MFAP2, STING1, TMC6, C19orf33, ZHX2, KLK12, CLDN2, GGT1,
PPP1R7, DOK7, ERP27, C10orf95, SYTL1, RAB27A, ITGB4, WARS1P1, ANKS6, DLX3, C1QTNF5, EFHD2, TMEM54, PRKAR1B, RFXANK, KLK10, FXYD5, MARCKSL1, CXCL17, CCL17, MRGPRE, CHST10, SSTR3, BMERB1, MPZL2,
RAMP2, KIF22, PPEF1, MAL, PKP4, SSH3, ELFN1, KRT18, FAM43A, TPT1, C1orf115, SDC4, OR4D10, DNASE2, ICAM5, GALE, SYCE1L, CDK5RAP2, KCNK5, PRKD2, SORCS2, KLHDC8A, FUCA1, TBC1D2, NHERF2,
UBTD1, LSR, VSIG2, PTK2B, ADRA1B, PRPF6, EPS8L1, ZBTB42, SF3B2, PCDHGC3, PCGF2, MUC1, DLX1, APLNR, NECTIN4, SLC6A13, CD81, BAIAP2, ANXA1, LCN6, PPM1M, SSBP4, FGF1, PRRX2, CD151,
AIP, ACVR1, TIMM8AP1, PLCD3, DUSP5, RALY, TMED3, SQOR, PPL, PHLDA3, CCHCR1, SPRED2, APLP2, MAPKAPK3, AQP1, HYI, HDAC1, CNN2, SH2D4A, MBIP, RASGEF1C, GNL1, SLC25A47P1, EPHB3, HTRA1,
WDR86, ELMO3, NOD1, CD164L2, VASP, APOL5, DRAP1, GTF2F1, VAMP8, CLDN3, TRIP6, LMO3, MAP3K11, NPW, PAK1, NAALADL1, GPR108, ISLR, MGAT4B, SLC67A1, GGT5, DAPK2, ZNF319, ST3GAL5, LHPP,
TSPAN4, RPS24, NXN, TRIR, GJA4, ICAM1, FOXI2, SUSD2, PRDM1, BHLHE40, CNPY3, ADK, ADORA1, IFNWP2, LEMD1, SDC1, DDAH2, PLA2G12B, CXXC5, EPHB6, GABRB2, BCL9, SLC22A17, TMEM243, EFEMP2

Transcription factor: ETV4 (ETS variant transcription factor 4)
